Gene set: tri-o-cresyl phosphate
Species: Homo sapiens
Database: Harmonizome dataset CTD Gene-Chemical Interactions
Link: http://ctdbase.org/detail.go?type=chem&acc=C025541
Set type: chemical
Association: gene-chemical associations by manual literature curation
Measurement: association by literature curation

Genes (7):
- ACHE (acetylcholinesterase (Yt blood group))
- BCHE (butyrylcholinesterase)
- GRIA1 (glutamate ionotropic receptor AMPA type subunit 1)
- GRIN2B (glutamate ionotropic receptor NMDA type subunit 2B)
- NEFH (neurofilament heavy chain)
- NEFL (neurofilament light chain)
- PNPLA6 (patatin like domain 6, lysophospholipase)
